Organism: Drosophila melanogaster
Source: Alliance of Genome Resources disease annotations
Evidence codes: IEA electronic annotation

Associated genes (1):
- Ank (Ankyrin): implicated via orthology, IEA based on ANK3 (Hsa)

Further genes annotated to more specific terms (15):
- Nthl1 (Nth-like DNA glycosylase 1)
- Med (Medea)
- Apc (APC-like)
- put (punt)
- puc (puckered)
- Apc2 (Adenomatous polyposis coli 2)
- dpp (decapentaplegic)
- Lkb1 (Lkb1 kinase)
- sl (small wing)
- tkv (thickveins)
- dco (discs overgrown)
- shn (schnurri)
- Mad (Mothers against dpp)
- Axn (Axin)
- hh (hedgehog)

Disease: Cronkhite-Canada syndrome
A stomach disease characterized by gastrointestinal hamartomatous polyposis, alopecia, onychodystrophy, skin hyperpigmentation, and diarrhea.
Identifier: DOID:6225
Synonyms: gastric Cronkhite Canada polyposis; Gastrointestinal Polyposis; Intestinal Polyposis; polyposis, skin pigmentation, alopecia, and fingernail changes
Parent terms: is a intestinal disease; is a stomach disease
Child terms with annotated genes: familial adenomatous polyposis (8); juvenile polyposis syndrome (7); Peutz-Jeghers syndrome (1)
